crim1
Homo sapiens, Harmonizome dataset GeneRIF Biological Term Annotations

cysteine rich transmembrane BMP regulator 1 (chordin-like). This gene encodes a transmembrane protein containing six cysteine-rich repeat domains and an insulin-like growth factor-binding domain. The encoded protein may play a role in tissue development though interactions with members of the transforming growth factor beta family, such as bone morphogenetic proteins. [provided by RefSeq, Nov 2010] (NCBI Entrez Gene Database, 51232)

Set type: biological term
Association: gene-biological term associations from literature-supported statements describing functions of genes
Measurement: association by literature curation

Genes (2):
CRIM1, MIR20A
